Tracheomalacia
Mus musculus, miEAA, miRWalk Diseases mature

microRNAs (3):
mmu-miR-125b-5p, mmu-miR-30a-5p, mmu-miR-30c-5p
